Organism: Macaca mulatta
Source: Gene Ontology annotations
Aspect: biological process
Evidence codes: IEA electronic annotation; ISS sequence or structural similarity

Genes annotated directly (1):
- CTSH (cathepsin H): involved in, IEA; ISS

Genes annotated directly: involved in, IEA (5):
ACE ECE1 IDE MME XPNPEP1

GO term: bradykinin catabolic process
The chemical reactions and pathways resulting in the breakdown of the peptide bradykinin.
Identifier: GO:0010815
Parent terms: is a catabolic process
